Disease: X-linked hydrocephalus syndrome
Species: Homo sapiens
Database: DisGeNET, all sources
UMLS: C0265216
Class: Disease or Syndrome

Score 0.3 or more (1):
L1CAM

Score 0.1 to 0.3 (1):
- COL4A5 (collagen type IV alpha 5 chain)

Score below 0.1, mostly text-mined (18):
- ENOPH1 (enolase-phosphatase 1)
- CALM1 (calmodulin 1)
- CALM2 (calmodulin 2)
- CALM3 (calmodulin 3)
- KRIT1 (KRIT1 ankyrin repeat containing)
- COL4A6 (collagen type IV alpha 6 chain)
- FN1 (fibronectin 1)
- CAMKMT (calmodulin-lysine N-methyltransferase)
- AVPR2 (arginine vasopressin receptor 2)
- COL4A1 (collagen type IV alpha 1 chain)
- COL4A3 (collagen type IV alpha 3 chain)
- COL4A4 (collagen type IV alpha 4 chain)
- MYO1E (myosin IE)
- NRCAM (neuronal cell adhesion molecule)
- OTC (ornithine transcarbamylase)
- ST14 (ST14 transmembrane serine protease matriptase)
- CNTN6 (contactin 6)
- CNTN5 (contactin 5)
